syndromic X-linked intellectual disability 94
Homo sapiens, Alliance of Genome Resources disease annotations

A syndromic X-linked intellectual disability characterized by moderate intellectual disability with variable occurrence of asthenic body habitus, dysmorphic features, autistic features, macrocephaly, seizures, myoclonic jerks, and hyporeflexia that has material basis in mutation in the GRIA3 gene on chromosome Xq25.

Identifier: DOID:0060823
Synonyms: disrupted sleep-wake cycle with developmental delay and learning difficulty; GRIA3-RELATED CONDITION; MENTAL RETARDATION, X-LINKED, SYNDROMIC 29; mental retardation, X-linked, syndromic, Wu type; MRX94; MRXS29
Parent terms: is a syndromic X-linked intellectual disability
Evidence codes: IAGP association of genotype and phenotype

Associated genes (1):
- GRIA3 (glutamate ionotropic receptor AMPA type subunit 3): implicated, IAGP
